Organism: Homo sapiens
Source: miEAA, miRWalk GO mature

microRNAs (9):
hsa-let-7b-5p hsa-miR-124-3p hsa-miR-18a-5p hsa-miR-192-5p hsa-miR-215-5p hsa-miR-335-5p hsa-miR-484 hsa-miR-500a-5p hsa-miR-615-3p

microRNA set: GO0015180 l alanine transmembrane transporter activity
